# response to insulin

Organism: Homo sapiens
Source: Harmonizome dataset GO Biological Process Annotations 2023
Set type: biological process
Association: gene-biological process associations from curated gene annotations
Measurement: association by literature curation

Any process that results in a change in state or activity of a cell or an organism (in terms of movement, secretion, enzyme production, gene expression, etc.) as a result of an insulin stimulus. Insulin is a polypeptide hormone produced by the islets of Langerhans of the pancreas in mammals, and by the homologous organs of other organisms. (Gene Ontology, GO_0032868)

Genes (80):
PRKDC, INPP5K, INSIG1, GCK, CAPN10, SIRT1, LPIN3, PDE3B, RAB31, EIF6, INSIG2, TRARG1, HDAC9, HDAC5, CELA2A, LEP, INHBB, C2CD5, PKLR, IRS2, USF1, IRS1, GHRHR, PIK3R2, CITED1,
SELENOS, SYAP1, OGT, CEACAM1, SLC2A1, XBP1, SLC2A4, ZBED3, INSR, FOXO1, GSK3A, CPEB1, TBC1D4, PDPK1, CPEB2, SLC27A1, TRIB3, RHOQ, PARP1, DENND4C, PRKCI, SORT1, ENPP1, FER, PKM,
RAB10, AKT2, EPRS1, ADIPOQ, PCK2, AKT1, GPLD1, MEAK7, SLC39A14, GOT1, SORBS1, KAT2B, PPARG, RAB8A, PCK1, RPS6KB1, ZFP36L1, OTOP1, PLA2G1B, PIK3R1, SLC25A33, ZBTB7B, MYO5A, RAB13, TSC1,
LPIN2, KHK, VAMP2, LPIN1, PCSK9

Link: http://amigo.geneontology.org/amigo/term/GO_0032868
